Organism: Homo sapiens
Source: miEAA, miRPathDB Reactome mature

microRNAs (22):
- hsa-miR-331-3p
- hsa-miR-149-5p
- hsa-miR-3126-3p
- hsa-miR-193b-3p
- hsa-miR-885-5p
- hsa-miR-192-5p
- hsa-miR-324-5p
- hsa-miR-92a-3p
- hsa-miR-3613-3p
- hsa-miR-215-5p
- hsa-miR-6507-3p
- hsa-miR-615-3p
- hsa-miR-423-3p
- hsa-miR-1911-5p
- hsa-miR-605-5p
- hsa-miR-92a-1-5p
- hsa-miR-16-5p
- hsa-miR-651-3p
- hsa-miR-653-5p
- hsa-miR-100-5p
- hsa-miR-216b-5p
- hsa-miR-5003-5p

microRNA set: Mitotic Anaphase
